GO term: cellular response to nitric oxide
Species: Gallus gallus
Database: Gene Ontology annotations
Description: Any process that results in a change in state or activity of a cell (in terms of movement, secretion, enzyme production, gene expression, etc.) as a result of a nitric oxide stimulus.
Identifier: GO:0071732
Parent terms: is a response to nitric oxide; is a cellular response to oxygen-containing compound; is a cellular response to reactive nitrogen species
Aspect: biological process
Evidence codes: IEA electronic annotation

Genes annotated directly (2):
- AQP1 (aquaporin 1): involved in, IEA
- FOXO1 (forkhead box O1): involved in, IEA
